# follicle-stimulating hormone signaling pathway (GO:0042699)

Organism: Mus musculus
Source: miEAA, GO Annotations indirect mature

microRNAs (8):
mmu-miR-425-5p mmu-miR-7b-5p mmu-miR-34b-5p mmu-miR-503-5p mmu-miR-297a-5p mmu-miR-19b-3p mmu-miR-124-3p mmu-miR-30e-5p
